phospholipid catabolic process
Candidozyma auris, Gene Ontology annotations

The chemical reactions and pathways resulting in the breakdown of phospholipids, any lipid containing phosphoric acid as a mono- or diester.

Identifier: GO:0009395
Synonyms: phospholipid breakdown; phospholipid catabolism; phospholipid degradation
Parent terms: is a phospholipid metabolic process; is a lipid catabolic process; is a organophosphate catabolic process
Aspect: biological process
Evidence codes: IEA electronic annotation

Genes annotated directly: acts upstream of or within, IEA (8):
- CJI97_004013
- CJI97_003560
- CJI97_003694
- B9J08_003486
- B9J08_004010
- CJI97_002870
- B9J08_003621
- B9J08_002814
